Organism: Homo sapiens
Source: Orphanet rare diseases and associated genes

Associated genes (2):
- ABCG8 (ATP binding cassette subfamily G member 8): disease-causing germline mutation(s), PMID:11099417 PMID:23556150
- ABCG5 (ATP binding cassette subfamily G member 5): disease-causing germline mutation(s), PMID:11138003 PMID:23556150

Disease: Sitosterolemia
Sitosterolemia is a rare autosomal recessive sterol storage disease characterized by the accumulation of phytosterols in the blood and tissues. Clinical manifestations include xanthomas, arthralgia and premature atherosclerosis. Hematological manifestations include hemolytic anemia with stomatocytosis and macrothrombocytopenia. The disease is caused by homozygous or compound heterozygous mutations in ABCG5 (2p21) and ABCG8 (2p21) genes.
Identifier: ORPHA:2882
Parent terms: is a Rare syndromic dyslipidemia
